# HOS

Organism: Homo sapiens
Source: Harmonizome dataset COSMIC Cell Line Gene CNV Profiles
Set type: cell line
Association: gene-cell line associations by copy number variation of gene across cell lines
Measurement: copy number variation by microarray

High copy number (309):
LGALS9, LYRM9, MMUT, GLYATL3, CENPQ, NOS2, CD248, SLC29A2, YIF1A, KLC2, RIN1, CNIH2, PACS1, NPAS4, TMEM151A, B3GNT1, BRMS1, RAB1B, RBM14, CTSF, ZDHHC24, MRPL11, BBS1, PELI3, ACTN3,
CCS, CCDC87, SPTBN2, RBM4B, DPP3, RBM14-RBM4, RBM4, TCIRG1, MIR4691, ALDH3B1, RHOD, C11orf86, TOP6BL, NDUFS8, LRFN4, SYT12, RCE1, PC, UNC93B1, CLCF1, C11orf24, TBC1D10C, RAD9A, ANKRD13D, LOC100130987,
POLD4, GRK2, PPP1CA, SSH3, CHKA, ALDH3B2, IL6R, CORO1B, CABP2, CRCT1, CARNS1, TBX10, CABP4, AIP, NUDT8, ACY3, KMT5B, PITPNM1, CRNN, LCE5A, DOC2GP, CDK2AP2, GPR152, RPS6KB2, PTPRCAP,
TMEM134, KDM2A, FLG2, LRP5, FLG, LCE1F, ATP8B2, AQP10, S100A10, S100A11, NDUFV1-DT, LCE6A, LCE3A, LCE3E, HAX1, GSTP1, NDUFV1, SPRR1B, SPRR1A, TDRKH, TPM3, C2CD4D, KPLCE, IVL, OAZ3,
TCHHL1, RIIAD1, LCE4A, LCE3D, SPRR2D, SMCP, KPRP, MRPL9, LOC100132111, SNX27, SPRR3, LCE1A, LCE1C, LCE1B, CELF3, RPTN, TCHH, MIR190B, CFAP141, LINGO4, LCE2A, UBAP2L, THEM5, LTAP1, THEM4,
LCE2C, RORC, LCE2B, LCE2D, H2AC21, NUP210L, INTS3, PRR9, SPRR2F, RPS27, SPRR2G, MTMR11, SF3B4, H2AC20, LELP1, H2BC21, SPRR2C, CREB3L4, RAB13, DENND4B, SPRR4, SLC39A1, LORICRIN, SLC27A3, CRTC2,
OTUD7B, SV2A, JTB, SPRR2B, HRNR, GATAD2B, BOLA1, SPRR2E, PGLYRP4, S100A7A, PGLYRP3, S100A7P3, SNORA58, NPR1, S100A16, S100A4, CHTOP, S100A14, S100A12, ILF2, S100A2, S100A9, S100A7, S100A13, S100A6,
S100A1, S100A3, SPRR2A, SNAPIN, S100A5, S100A8, CGN, VPS45, MIR554, GAL, TUFT1, PLEKHO1, APH1A, C1orf54, CA14, ANP32E, PRPF3, TESMIN, RFX5, MRPS21, SELENBP1, LYSMD1, SCNM1, TIPE2, TNFAIP8L2-SCNM1,
CERS2, POGZ, C1orf56, SEMA6C, MLLT11, PI4KB, SETDB1, ZNF687, CPT1A, VPS72, PSMD4, PIP5K1A, CDC42SE1, TMOD4, GABPB2, PSMB4, PRUNE1, BNIPL, ANXA9, MINDY1, ARNT, RPRD2, CTSS, GOLPH3L, ENSA,
TARS2, ECM1, CTSK, FALEC, MRPL21, HORMAD1, IGHMBP2, MIR4257, MCL1, ADAMTSL4, MRGPRD, MRGPRF, DOK5, TSHZ2, MIR4756, CYP24A1, BCAS1, PFDN4, SUMO1P1, ZNF217, TPCN2, FADD, MIR548K, PPFIA1, MYEOV,
LOC340107, CTTN, FGF3, ANO1, FGF4, CCND1, FGF19, LTO1, TLCD5, GRIK4, CD3D, BSX, CD3G, GRAMD1B, POU2F3, CD3E, SCN4B, HSPA8, TMPRSS4, ARHGEF12, MPZL3, SMIM35, MIR100HG, SCN2B, MPZL2,
SCN3B, ATP5MG, MIR4493, UBE4A, LOC341056, JAML, CLMP, LOC649133, IL10RA, UBASH3B, LOC100131626, JHY, CRTAM, OAF, KSR1, SIK3, KMT2A, WSB1, MIR4522, TBC1D3P5, TTC36, TMEM25, FAM86C2P, LCE1E, H3C14,
H2AC19, LCE1D, H2BC20P, H4C14, MMP7, PPP6R3, MMP20, CDH10, SHANK2

Low copy number (4):
TUSC7, GRIK2, LSAMP, DIAPH2
